Compound: FXIa-IN-7
Species: Homo sapiens
Database: Probes & Drugs

Targets (12):
- ABCB11 (ATP binding cassette subfamily B member 11): biochemical pActivity 4.55
- F10 (coagulation factor X): biochemical pActivity 5.98
- F11 (coagulation factor XI): biochemical pActivity 9.4
- F2 (coagulation factor II, thrombin): biochemical pActivity 5.59
- F7 (coagulation factor VII): biochemical pActivity 5.44
- F9 (coagulation factor IX): biochemical pActivity 5.72
- KLKB1 (kallikrein B1): biochemical pActivity 9.0
- PDE4D (phosphodiesterase 4D): biochemical pActivity 5.62
- PLAT (plasminogen activator, tissue type): biochemical pActivity 6.6
- PLAU (plasminogen activator, urokinase): biochemical pActivity 6.77
- PLG (plasminogen): biochemical pActivity 5.72
- PTGS1 (prostaglandin-endoperoxide synthase 1): biochemical pActivity 5.37
